Phenotype: diminished motivation after food deprivation
Species: Caenorhabditis elegans
Database: WormBase phenotype annotations
Description: Animals exhibit diminished motivation after food deprivation/starvation as indicated by, for example, reduced foraging and immobility, compared to controls
Identifier: WBPhenotype:0002669
Parent terms: is a organism starvation response variant

Genes whose perturbation gives this phenotype (12):
- cpx-1 (Putative complexin-1): (allele) WBPaper00066648
- egl-10 (Regulator of G-protein signaling egl-10): (allele) WBPaper00066648
- fox-1 (Sex determination protein fox-1): (allele) WBPaper00066648
- glr-1 (Glutamate receptor 1): (allele) WBPaper00066648
- gly-10 (Putative polypeptide N-acetylgalactosaminyltransferase 10;polypeptide N-acetylgalactosaminyltransferase): (allele) WBPaper00066648
- hpk-1 (Homeodomain-interacting protein kinase 1): (allele) WBPaper00066648
- pdk-1 (3-phosphoinositide-dependent protein kinase 1): (allele) WBPaper00066648
- sad-1 (Serine/threonine kinase SAD-1): (allele) WBPaper00066648
- T07D1.9 (ncRNA): (allele) WBPaper00066648
- tbx-2 (T-box protein 2): (allele) WBPaper00066648
- ttx-3 (LIM/homeobox protein ttx-3): (allele) WBPaper00066648
- unc-40 (Netrin receptor unc-40): (allele) WBPaper00066648
